KLF9
Homo sapiens, miEAA, miRTarBase mature

microRNAs (23):
hsa-miR-124-3p, hsa-miR-130b-3p, hsa-miR-140-3p, hsa-miR-155-5p, hsa-miR-200c-3p, hsa-miR-21-5p, hsa-miR-218-5p, hsa-miR-221-3p, hsa-miR-30a-5p, hsa-miR-335-5p, hsa-miR-33a-5p, hsa-miR-431-5p, hsa-miR-4464, hsa-miR-4748, hsa-miR-500b-3p, hsa-miR-5087, hsa-miR-511-5p, hsa-miR-570-5p, hsa-miR-607, hsa-miR-6750-3p, hsa-miR-6784-3p, hsa-miR-6862-3p, hsa-miR-93-5p
